GO term: cellular response to hydrogen sulfide
Species: Gallus gallus
Database: Gene Ontology annotations
Description: Any process that results in a change in state or activity of a cell (in terms of movement, secretion, enzyme production, gene expression, etc.) as a result of a hydrogen sulfide stimulus.
Identifier: GO:1904881
Synonyms: cellular response to dihydridosulfur; cellular response to sulfane
Parent terms: is a cellular response to chemical stimulus; is a response to hydrogen sulfide
Aspect: biological process
Evidence codes: IEA electronic annotation

Genes annotated directly (1):
- KDR (kinase insert domain receptor): involved in, IEA
